Organism: Mus musculus
Source: Gene Ontology annotations
Aspect: biological process
Evidence codes: ISO sequence orthology

Genes annotated directly (1):
- Ep300 (E1A binding protein p300): involved in, ISO

Further genes annotated to more specific terms (31):
Pdgfb, Tgfb1, Rela, Rara, Nfatc4, Nfib, Pparg, Esr1, Gata6, Zfp512b, Qki, Hif1a, Srf, Rest, Bmp4, Ppara, Hdac4, Smad3, Hdac2, Olr1, Ncor2, Pou2f1, Tgfbr1, Twist1, Ncor1,
App, Sox9, Ppard, Yy1, Tent2, Nfatc3

GO term: negative regulation of miRNA metabolic process
Any process that stops, prevents or reduces the frequency, rate or extent of miRNA metabolic process.
Identifier: GO:2000629
Synonyms: negative regulation of microRNA metabolic process
Parent terms: is a negative regulation of RNA metabolic process; is a regulation of miRNA metabolic process
Regulates: negatively regulates miRNA metabolic process
Child terms with annotated genes: negative regulation of miRNA transcription (29); negative regulation of miRNA catabolic process (2)
